Organism: Arabidopsis thaliana
Source: Gene Ontology annotations
Aspect: biological process
Evidence codes: IBA biological aspect of ancestor; IDA direct assay; IMP mutant phenotype; TAS traceable author statement

Genes annotated directly (6):
- PSB29 (photosystem II reaction center PSB29 protein): acts upstream of or within, IDA PMID:15516501 | involved in, IBA
- HCF106 (Bacterial sec-independent translocation protein mttA/Hcf106): acts upstream of or within, IDA PMID:10402459 | involved in, IBA
- AT5G28750 (Bacterial sec-independent translocation protein mttA/Hcf106): involved in, IBA
- ALB3 (63 kDa inner membrane family protein): acts upstream of or within, IDA PMID:10636840
- CPFTSY (signal recognition particle receptor protein, chloroplast (FTSY)): acts upstream of or within, IMP PMID:17513500
- CAO (chloroplast signal recognition particle component (CAO)): acts upstream of or within, TAS PMID:9878634

GO term: protein import into chloroplast thylakoid membrane
The import of proteins into the chloroplast thylakoid membranes. Proteins that are destined for the thylakoid lumen require two uptake-targeting sequences: the first targets the protein to the stroma, and the second targets the protein from the stroma to the thylakoid lumen. Four separate thylakoid-import systems deal with the proteins once they are in the stroma.
Identifier: GO:0045038
Synonyms: chloroplast thylakoid membrane protein import; protein transport into chloroplast thylakoid membrane
Parent terms: is a protein import; is a protein transmembrane import into intracellular organelle; is a establishment of protein localization to chloroplast; is a protein localization to chloroplast; is a protein localization to membrane; is a establishment of protein localization to membrane
